GO term: actin filament network formation
Species: Sus scrofa
Database: Gene Ontology annotations
Description: The assembly of a network of actin filaments; actin filaments on different axes and with differing orientations are crosslinked together to form a mesh of filaments.
Identifier: GO:0051639
Synonyms: actin gel biosynthesis; actin gel formation
Parent terms: is a actin filament organization
Aspect: biological process
Evidence codes: IBA biological aspect of ancestor; IEA electronic annotation

Genes annotated directly (1):
- CARMIL1 (capping protein regulator and myosin 1 linker 1): involved in, IEA

Genes annotated directly: involved in, IBA (5):
LCP1, PLS1, PLS3, SPIRE1, SPIRE2
